Set: GOBP_RESPONSE_TO_INCREASED_OXYGEN_LEVELS
Species: Mus musculus
Database: MSigDB 2026.2.Mm, GO biological process
Description: response to increased oxygen levels
Exact source: GO:0036296

Members (28):
- Bnip3 (BCL2/adenovirus E1B interacting protein 3)
- Polb (polymerase (DNA directed), beta)
- mt-Cytb (cytochrome b, mitochondrial)
- Nox1 (NADPH oxidase 1)
- Cat (catalase)
- Napa (N-ethylmaleimide sensitive fusion protein attachment protein alpha)
- Slc7a5 (solute carrier family 7 (cationic amino acid transporter, y+ system), member 5)
- Atp6v1g1 (ATPase, H+ transporting, lysosomal V1 subunit G1)
- Kcna5 (potassium voltage-gated channel, shaker-related subfamily, member 5)
- Lcn2 (lipocalin 2)
- Atp6v0d1 (ATPase, H+ transporting, lysosomal V0 subunit D1)
- Hdac1 (histone deacetylase 1)
- mt-Atp6 (ATP synthase 6, mitochondrial)
- Col1a1 (collagen, type I, alpha 1)
- Epo (erythropoietin)
- Mmp2 (matrix metallopeptidase 2)
- Atp6ap1 (ATPase, H+ transporting, lysosomal accessory protein 1)
- Atp6v0a2 (ATPase, H+ transporting, lysosomal V0 subunit A2)
- Fas (Fas cell surface death receptor)
- Mapt (microtubule-associated protein tau)
- Sod2 (superoxide dismutase 2, mitochondrial)
- Cyp1a1 (cytochrome P450, family 1, subfamily a, polypeptide 1)
- Atg7 (autophagy related 7)
- Cav1 (caveolin 1, caveolae protein)
- Ccdc115
- Foxo1 (forkhead box O1)
- Tmem199
- Atp6v1a (ATPase, H+ transporting, lysosomal V1 subunit A)
